GO term: nuclear membrane
Species: Canis lupus familiaris
Database: Gene Ontology annotations
Description: Either of the lipid bilayers that surround the nucleus and form the nuclear envelope; excludes the intermembrane space.
Identifier: GO:0031965
Parent terms: is a organelle membrane; part of nuclear envelope
Child terms with annotated genes: nuclear inner membrane (36); nuclear outer membrane (19)
Aspect: cellular component
Evidence codes: IBA biological aspect of ancestor; IEA electronic annotation; ISS sequence or structural similarity

Genes annotated directly (2):
- SYNE2 (spectrin repeat containing nuclear envelope protein 2): is active in, IBA
- TERB2 (telomere repeat binding bouquet formation protein 2): is active in, IEA

Genes annotated directly: located in, IEA (120):
MYORG TMC6 SETBP1 SUN2 PAK5 SUN1 NUP62 LTC4S ERBIN IL15RA NUP35 CANX PHF11 CDK4 NUP210 MINDY3 EGFR PRICKLE1 GCHFR NUP153 PHF20 ALOX5AP NUP62CL PAFAH1B1 RBM15
RETSAT NDC1 MYOF NUP50 A0A8I3NWL4 SUMO1 TOR1A TOR1B NUP107 TOR1AIP1 TMEM53 DNAJB12 WTAP INPP4A TRIM27 AMBP CDK6 MAD1L1 LMNB2 LEMD2 ZBED1 CEPT1 CLK1 PLPP6 ZNF383
TPR MCM3AP NUP54 TMEM168 NUP85 NOC4L SYNE3 DTL SHISA5 NUP210L CASC3 RANBP2 LOC106557472 NUP93 A0A8I3NY67 A0A8I3MPJ5 IPO5 SPAST ZC3HC1 KLHDC2 RIF1 DTX2 LOC119870527 CCND2 ALOX5
NUP155 DISP3 NUP98 RNF6 TMEM97 NUP42 BRIP1 CUEDC2 CERS2 PLCB1 TMC8 RBMX2 NLRP6 NUP205 ANXA4 SORT1 LEMD3 OSBPL7 LMNA NUP133 PLD6 HABP4 TET1 MAD2L1BP DUSP2
TAF3 CTDNEP1 GLE1 LBR TMEM38A SMOX DNAJC1 HUWE1 BCL2 PSEN1 PLRG1 GTF3C3 HMGA1 OSBPL8 SLC30A1 LMNB1 DHX37 TBC1D20 TNRC18 CNEP1R1

Genes annotated directly: located in, IEA; ISS (4):
ADRA1B, CCND1, ADRA1A, PTGDS

Genes annotated directly: located in, ISS; IEA (5):
MACO1, TMEM147, GNAQ, AQP1, NUDT1

Genes annotated directly: is active in, IBA | located in, IEA (8):
- AKAP6 (A-kinase anchoring protein 6)
- OSBPL6 (oxysterol binding protein like 6)
- SPATA46 (spermatogenesis associated 46)
- NRM (nurim)
- TMEM201 (transmembrane protein 201)
- TMEM18 (transmembrane protein 18)
- OSBPL3 (oxysterol binding protein like 3)
- SYNE1 (spectrin repeat containing nuclear envelope protein 1)

Further genes annotated to more specific terms (33):
DHCR7 SLC75A1 RNF13 DPY19L4 TERB1 SIRT1 TMEM43 SPAG4 NEMP1 BOK ERN1 TMEM120A DPY19L3 KASH5 LOC609753 TMX4 TMEM120B CLMN NUTF2 DPY19L1 SUN3 DMPK GHRHR SIGMAR1 NEMP2
SYNE4 SLC22A3 UNC50 CPTP ATP1B4 DPY19L2 TM7SF2 SUN5
